Compounds and their targets, Probes & Drugs
Organism: Homo sapiens

LpxC-4: LPXC (biochemical pActivity 8.96)
JH-LPH-33: LPXH (biochemical pActivity 6.84)
N-Desmethyl Imatinib: LRRK2 (biochemical pActivity 5.41)
PD217192: LRRK2 (biochemical pActivity 5.52)
PD242105: LRRK2 (biochemical pActivity 5.52)
PD243194: LRRK2 (biochemical pActivity 5.52)
PD241133: LRRK2 (biochemical pActivity 5.62)
PD218841: LRRK2 (biochemical pActivity 5.89)
PD241656: LRRK2 (biochemical pActivity 5.94)
VU0152100: LRRK2 (biochemical pActivity 6.0); CHRM4 (allosteric modulator; biochemical pActivity 6.28; cellular pActivity 6.22); FLT1 (biochemical pActivity 5.5)
PD241155: LRRK2 (biochemical pActivity 6.28)
PD242140: LRRK2 (biochemical pActivity 6.28)
PD243222: LRRK2 (biochemical pActivity 6.6)
PD242463: LRRK2 (biochemical pActivity 6.66)
WAY-385470: LRRK2 (biochemical pActivity 6.75)
PF-06371900: LRRK2 (biochemical pActivity 7.19; cellular pActivity 6.41)
PFE-360: LRRK2 (biochemical pActivity 8.04; cellular pActivity 8.04)
PF-06455943: LRRK2 (biochemical pActivity 8.34; cellular pActivity 7.7)
MK-1468: LRRK2 (biochemical pActivity 9.4)
SRI-31255: LRRK2 (cellular pActivity 6.5)
PD216409: LRRK2 (cellular pActivity 7.82)
XL01126: LRRK2 (cellular pActivity 7.82); VHL (cellular pActivity 7.82)
PD155204: LRRK2 (cellular pActivity 7.83); CRBN (cellular pActivity 7.83)
PD215494: LRRK2 (cellular pActivity 8.51); CRBN (cellular pActivity 8.5)
PD215261: LRRK2 (cellular pActivity 8.62); CRBN (cellular pActivity 8.62)
PD215258: LRRK2 (cellular pActivity 8.65); CRBN (cellular pActivity 8.72)
PD215260: LRRK2 (cellular pActivity 8.7)
PD215257: LRRK2 (cellular pActivity 8.89); CRBN (cellular pActivity 8.89)
XL01126: LRRK2 (degrader; biochemical pActivity 7.91)
XL01126: LRRK2 (inhibitor)
EB-42486: LRRK2 (inhibitor; biochemical pActivity 7.24; cellular pActivity 7.44)
pelerasertib: LRRK2 (inhibitor; biochemical pActivity 7.3)
liradasertib: LRRK2 (inhibitor; biochemical pActivity 7.52)
JAK3-IN-14: LRRK2 (inhibitor; biochemical pActivity 7.66); JAK3 (biochemical pActivity 7.5); JAK2 (biochemical pActivity 6.22)
GNE-9605: LRRK2 (inhibitor; biochemical pActivity 7.72; cellular pActivity 7.73)
GSK2578215: LRRK2 (inhibitor; biochemical pActivity 7.96); JAK2 (inhibitor; biochemical pActivity 6.49)
EB-42168: LRRK2 (inhibitor; biochemical pActivity 7.9; cellular pActivity 7.9)
LRRK2-IN-1: LRRK2 (inhibitor; biochemical pActivity 8.06; cellular pActivity 7.77); BRD4 (cellular pActivity 7.16); BRDT (cellular pActivity 6.16)
JH-XII-03-02: LRRK2 (inhibitor; biochemical pActivity 9.0; cellular pActivity 9.0); CRBN (cellular pActivity 8.93)
Dodecyldimethylamine N-oxide: LSS (biochemical pActivity 5.44); PFF0160C (inhibitor)
